Disease: spermatogenic failure 97
Species: Mus musculus
Database: Alliance of Genome Resources disease annotations
Description: A spermatogenic failure characterized by male infertility due to oligoasthenoteratozoospermia with sperm that are immotile due to multiple morphologic abnormalities of the flagella, including absent, short, coiled, and irregular-caliber flagella, and a reduced concentration of sperm that has material basis in homozygous mutation in the NUP210L gene on chromosome 1p21.
Identifier: DOID:0070726
Synonyms: SPGF97
Parent terms: is a autosomal recessive disease; is a spermatogenic failure
Evidence codes: IEA electronic annotation

Associated genes (1):
- Nup210l (nucleoporin 210-like): implicated via orthology, IEA based on NUP210L (Hsa)
